# Methylation

Organism: Homo sapiens
Source: miEAA, miRPathDB Reactome mature

microRNAs (3):
- hsa-miR-21-3p
- hsa-miR-450a-2-3p
- hsa-miR-29b-1-5p
